Transcription factor, GTP-binding domain
Saccharomyces cerevisiae, YeastEnrichr library InterPro Domains 2019

Set type: genes whose proteins contain a domain or belong to a family

Genes (16):
- MEF1 (Mef1p)
- TEF1 (translation elongation factor EF-1 alpha)
- GUF1 (GTPase GUF1)
- MEF2 (mitochondrial elongation factor MEF2)
- EFT2 (elongation factor 2)
- TEF2 (translation elongation factor EF-1 alpha)
- SKI7 (Ski7p)
- SNU114 (U5 snRNP GTPase SNU114)
- RIA1 (GTPase RIA1)
- HBS1 (ribosome dissociation factor GTPase HBS1)
- EFT1 (elongation factor 2)
- TUF1 (translation elongation factor Tu)
- FUN12 (translation initiation factor eIF5B)
- IFM1 (translation initiation factor 2)
- SUP35 (translation termination factor GTPase eRF3)
- GCD11 (translation initiation factor eIF2 subunit gamma)
